chr17 26920962 26948116
Mus musculus, miEAA, miRBase Cluster precursor

microRNAs (4):
mmu-mir-3083, mmu-mir-3083b, mmu-mir-6967-1, mmu-mir-6968
